Pantoprazole Action Pathway
Mus musculus, PathWhiz, Enrichment Map gene sets

Identifier: PW000318
Note: members projected from human orthologs

Genes (9):
Hrh2 Cckbr Sst Ca1 Atp4b Gast Sstr4 Chrm3 Atp4a
